# Parasitic Intestinal Diseases

Organism: Rattus norvegicus
Source: Rat Genome Database disease ontology annotations
Evidence codes: ISO sequence orthology

Infections of the INTESTINES with PARASITES, commonly involving PARASITIC WORMS. Infections with roundworms (NEMATODE INFECTIONS) and tapeworms (CESTODE INFECTIONS) are also known as HELMINTHIASIS.

Genes annotated directly (1):
- Il5 (interleukin 5): ISO PMID:15534922

Further genes annotated to more specific terms (12):
Ifng, Il18, Il1rl1, Il25, Il33, Mag, Mbl2, Mbp, Mir21, Mobp, Nfkb1, Nfkb2

Identifier: DOID:9002892
Synonyms: Parasitic Intestinal Disease
Parent terms: is a parasitic infectious disease; is a intestinal disease
Child terms with annotated genes: cryptosporidiosis (2); Intestinal Helminthiasis (10); Amebic Dysentery (1)
